NuA3 histone acetyltransferase complex
Saccharomyces cerevisiae S288C, Gene Ontology annotations

A Gcn5-independent multisubunit complex that catalyzes the acetylation of histone H3. The budding yeast complex includes Sas3p, Taf30p, and Yng1p.

Identifier: GO:0033100
Parent terms: is a H3 histone acetyltransferase complex
Child terms with annotated genes: NuA3a histone acetyltransferase complex (5); NuA3b histone acetyltransferase complex (5)
Aspect: cellular component
Evidence codes: IDA direct assay; IPI physical interaction

Genes annotated directly (6):
- SAS3 (histone acetyltransferase): part of, IDA PMID:10817755; IDA PMID:17157260
- TAF14 (TATA-binding protein-associated factor TAF14): part of, IDA PMID:10817755; IDA PMID:17157260
- YNG1 (Yng1p): part of, IPI with SAS3 PMID:12077334; IDA PMID:17157260
- NTO1 (Nto1p): part of, IDA PMID:17157260
- PDP3 (Pdp3p): part of, IDA PMID:25104842
- EAF6 (Eaf6p): part of, IDA PMID:17157260
